rave complex
Homo sapiens, Harmonizome dataset COMPARTMENTS Text-mining Protein Localization Evidence Scores

A multisubunit complex that in Saccharomyces is composed of three subunits, Rav1p, Rav2p and Skp1p. Acts transiently to catalyze assembly of cytoplasmic V1, with membrane embedded V0 to form the V-ATPase holoenzyme. (Gene Ontology, GO_0043291)

Set type: cellular component
Association: protein-cellular component associations from automated text-mining of biomedical literature
Measurement: association by text-mining

Genes (21):
PNOC, SKP1, AVP, CXCL13, SYCN, CYCS, CYP2D7, CYP2D6, ADCY2, TRIM21, CYP3A4, HSF1, HTR1A, GRIN2A, CYP2E1, OPRM1, MBTPS1, MMP3, PRTN3, GSR, CAT
